# ZNF383 (zinc finger protein 383)

Organism: Homo sapiens
Source: ChEA3, GTEx co-expression library
Content: the 300 genes whose expression follows the factor's most closely across GTEx samples

Co-expressed genes (300):
ZCCHC4 CDKAL1 MCPH1 ALKBH1 KRR1 AP4E1 NSMCE2 ZNF805 PRPF18 MYNN ALKBH8 ABCB7 ATF1 ZNF654 RMP64 SRFBP1 RIC1 SMNDC1 ABRAXAS2 WDR70 STAG1 PCGF6 ZNF17 ABRAXAS1 ADPRM
PYROXD1 CWC22 TIMM23B DDX59 ZNF84 TTF1 ZSCAN21 DPH6 RINT1 BRF2 ANAPC10 INTS12 AIMP1 GTPBP8 SMG1P5 USP39 FASTKD2 UTP15 MED6 RSL1D1 ALKBH3 NEDD1 RPAP3 CCDC59 RRP15
BLOC1S5 RBM27 SMG1P3 TGS1 ZNF322 ZNF773 ZNF619 WHAMM RNASEH1 SEC24B RIOK2 UBXN2A GLUD1P3 SCAF11 TYW1 APOOL KLHL27 CNBP KANSL2 VRK2 ZXDA NUP153 CUL4A ZNF778 COPS2
ZNF79 SLC7A6OS FAM185A ALG11 KLHL28 TYW2 YME1L1 NUFIP1 CEBPZ KTN1-AS1 TRAPPC2B GNL3L DHX29 PATL1 SNW1 HELQ TTC27 HAT1 SLC30A6 ZNF155 METTL25 CDV3 ENTPD1-AS1 ZBTB6 CDYL
MRPL9 POLR1F PLAA RPS6KB1 NOP14 TTC33 HOXC9 SMG1P1 ZNF264 CUL5 FYTTD1 ZNF234 ALG10B HOXC10 MED13 TANK ZNF343 STYX NAF1 ZBTB24 THAP6 STX17 PHTF2 CRNKL1 ZNF526
ZNF256 TATDN1 NOL11 UTP23 GEMIN5 TIMM9 LIPT1 ADSL CDC73 MTX3 TTC32 ZNF197 PPP3CC NAA50 MAPKAPK5 ZNF134 DDX19A OGFOD1 MMADHC ZNF543 NCOA3 NOM1 KBTBD4 SPTY2D1 KLHL20
XRN1 ZNF26 NR2C2 MED1 EEA1 ZBTB2 MED14 ZNF699 MBNL1 GPN3 GCFC2 NOC3L RFX7 ANAPC1 ZNF45 NT5C3A WDR43 LNPEP KPNA1 CDC5L WAPL SMN1 TRMT61B MEMO1 ASH1L-AS1
DNAJC24 NEU3 UBE3A ZCCHC10 DDX46 GEMIN2 RAF1 EXOC8 ZNF480 MNAT1 METTL15 SHQ1 DYM THRAP3 HOXC-AS1 ZNF16 NARS2 PARG ABCB10 IGF2R HMGN3-AS1 RPA1 SMG1P6 LACTB FBXO48
ZNF530 SRSF10 ZC3H7A PITPNA-AS1 ZNF573 EIF3C NAA25 ZNF791 COA7 YTHDF3 TSR1 NAA15 MTREX SAAL1 RAP2C-AS1 KPNA4 RIF1 PSMD7 WDR89 SLC16A1-AS1 FOXN3 RRN3 SMCR8 OXSR1 MAVS
UEVLD AFG2B HMGXB4 RP9 DET1 CASP8AP2 DPM1 UBIAD1 TBX15 ESCO1 TMEM11 PGGT1B GTF3C3 TBC1D23 QRSL1 RBL1 C18orf21 RO60 RALGAPA1P1 PHC3 NUP37 WARS2 UBL7-DT ZNF224 SCAF8
RAMAC AFG2A EXOSC8 PTCD2 CAPN7 WBP4 SPRTN BECN1 FHIP2A OTUD6B BFAR TRIM52-AS1 RPUSD4 ZNF670-ZNF695 UTP11 TRIM32 WDCP ZNF407 WRN GBE1 PPP6C LCORL AIMP2 DEK NHEJ1
AIRIM VPS26C NPAT PTCD1 MTFMT EIF2A NOL10 NUP43 MRE11 POLK KCTD18 SMYD4 KARS1 PHF5A USO1 ZNF485 RPF1 PINX1 TRIAP1 UPF2 IMMP2L PSMC1 NFATC3 INO80 DDX6
